Relations of Homo sapiens SERPINE1 in MSigDB transcription factor motif sets, through Pathway Commons

SERPINE1 has its expression controlled by CEBPB; PAX4; REPIN1; STAT6; TFAP4.